# ZNF625 (zinc finger protein 625)

Organism: Homo sapiens
Source: ChEA3 tissue library, upper GI
Content: genes co-expressed with the factor in samples of this tissue

Co-expressed genes (300):
RP11-156G14.6, CTC-359D24.3, DNM3, NDUFB1P2, NRIP2, APOC1, RHEB, SERPINA12, RP11-504P24.5, LLPAC-136A2.1, MTND2P11, RP11-395M19.1, NEIL3, HMGN2, PAMR1, RAB28P5, KRABD4, ZNF738, MTCYBP14, RP11-1042B17.2, NXT1P1, CDC25C, GCM2, NDUFB4P1, RP11-290L1.4,
PROX2, PTX3, CTD-3066C23.1, RPL9P31, MYL12BP2, RPA4, HIRIP3, MAD2L1, RP11-235D19.2, SLC25A39P1, ANAPC11, RP11-417L14.1, MED28, CTD-2651C21.3, EEF1A1P36, RP1-121G13.3, DDO, RP11-331G2.6, HMGN2P4, C14orf93, CCDC14, TYRP1, RP11-108M9.5, EEF1B2P6, YWHAZP6,
RHBDL3, SLC14A2, AC073465.3, KCNB2, METTL4, DNLZ, KRTAP5-4, CLEC4C, FKRP, PES1P2, GTF2H2, VCPKMT, HOXA13, TTC9C, BEAN1, SDAD1P1, CFAP97, NUP85, LSM5, CNTN6, ZCCHC8, POSTN, AS3MT, NFIB, CETN3,
EXOC3L2, ADAM20, RP4-682C21.2, FPGT-TNNI3K, ADAMTS3, CEBPZ, TMPRSS7, GPC6, ALKAL2, RP11-727F15.14, C18ORF21, RXYLT1, CENPW, TMEM191C, VPS37A, CAMK2A, RP11-302I18.1, SPDL1, CH17-39B16.1, BMP4, SUZ12, SMYD3, RP11-781E19.1, AP000347.2, HMGB1,
ZNF726, CCR10, NSUN4, NPHP3-ACAD11, CDCA3, SPNS1, NR2C1, BRDT, RPS15A, MAP10, RPL32P26, MICB, H3-3B, RP11-848G14.5, RP11-478C6.6, NTM, AC005776.1, ASS1P2, AC073657.1, ATP8A2P1, TDRP, HJURP, ZNF442, CCNA2, AC007326.1,
EFCAB11, HSPE1P27, PMF1, FNTA, PABPC1P3, AC063976.7, RPL32, RP11-457M11.6, FLRT3, NUCLEOLINP1, RPS12, MLANA, AP006285.1, AP006285.2, PBK, EPS8, ZNF816, HMGB1P41, AARD, TET1, RPL35AP3, RP11-543P15.1, HYLS1, FDXACB1, KIF20B,
MID1, RP11-406H23.5, SPDYE17, IGF2BP1, LSM8, OFD1, ZNF639, SKA3, SLC22A25, DPH5, NCBP2AS2, COIL, HTRA2, NSUN5P2, CYP1A2, NHLRC1, OSR1, AHI1, ELOVL3, RPL13AP17, DPY19L1P1, MPHOSPH9, DCST2, SLCO4C1, RPL5P28,
RP4-799P18.5, ORC3, RP11-58A11.2, MARCKS, RP11-1094M14.1, TNFSF9, PLEKHH2, POLD3, CPLX3, RPL23AP43, AK6, JAGN1, TVP23CP1, RP11-762H8.2, CISH, SPIN4, C1QTNF4, CENPP, CACHD1, DEPDC1B, FAM111A, BLMH, CTC-554D6.1, SGO1, HBS1L,
DAQB-143M3.10, XKR5, CENPA, AL161905.1, DNAJC5G, RP13-177J6.3, POMT2, MIOX, RPS20P1, SCART1, CKAP2L, ZNF708, VWDE, ANP32CP, MYL12AP1, ZRSR2P1, PHF12, CTC-487M23.8, H4C3, RP11-1023L17.1, KBTBD11-OT1, CSTPP1, ANAPC10, RP11-362F19.2, PRL,
LSM3P4, RP3-348I23.3, KCNN2, LARP7P3, ARL17B, CREB5, RP11-401L13.4, ZSWIM9, CTD-3233P19.7, RPL41, ANKS4B, POGLUT2, SLC16A9, PRICKLE1, GABRB2, NPIPB6, NDUFB11, SH3BP5, SPHK2, TBC1D3F, FLT3LG, L34079.2, SMIM10, QRSL1, CD226,
RP11-56H7.2, RPS19, IZUMO2, CTD-2509G16.1, RBBP5, RP11-124L9.1, BMPR1A, RP11-561B11.1, VCAM1, CMC1, TYMS, PSMB3, RP11-470B22.1, SELENOF, ANGPT1, SLC22A11, SCGB3A2, IGLON5, RCBTB2, SRI, CTSC, RP11-777B9.1, MYCBPAP, COMMD4, SUPT3H,
TUBAP2, MTF2, HHIP, CTC-260F20.3, YY2, PYURF, ADAMTS5, ZNF887P, SAXO5, CCDC68, AC009967.3, RP11-204K16.1, XXBAC-B33L19.15, COL11A1, CSRNP3, FAR1P1, KRT8P37, FBXO48, CTD-2027I19.2, SBF2, GOLGA6L9, LRRC56, CKLF, SRPK2P1, RFX1
